Organism: Mus musculus
Source: Alliance of Genome Resources curated wild-type expression
Aspect: anatomical structure

Genes expressed here (1):
- Zfp354c (zinc finger protein 354C): (TS24, immunohistochemistry) PMID:12070276

Structure: T12 rib
Identifier: EMAPA:19540
Parent terms: is a rib
